Curated Gene Ontology annotations of one organism
Evidence codes: ISS sequence or structural similarity

mitochondrial inner membrane (cellular component, GO:0005743)
- MT-ND2 (NADH-ubiquinone oxidoreductase chain 2): located in, ISS

NADH dehydrogenase (ubiquinone) activity (molecular function, GO:0008137)
- MT-ND2: enables, ISS

mitochondrial electron transport, NADH to ubiquinone (biological process, GO:0006120)
- MT-ND2: involved in, ISS

mitochondrial respiratory chain complex I assembly (biological process, GO:0032981)
- MT-ND2: involved in, ISS

Organism: Rhynchonycteris naso
